Organism: Saccharomyces cerevisiae S288C
Source: Saccharomyces Genome Database phenotype annotations

Genes whose perturbation gives this phenotype (1):
- HCR1 (translation initiation factor eIF3 core subunit j): null, classical genetics, processing of 20S pre-rRNA to 18S rRNA product is delayed PMID:11560931

Phenotype: RNA modification: decreased rate
Covalent modification of a specified RNA; type of modification specified.
